STK3 (serine/threonine kinase 3)
Homo sapiens, KEA3, PTMsigDB library

Content: substrates from PTMsigDB

Substrates (9):
NEK2 SAV1 STK3 MOB1A MOB1B PRKCA LATS1 YAP1 ABL1
